GO term: negative regulation of angiotensin-activated signaling pathway
Species: Homo sapiens
Database: Gene Ontology annotations
Description: Any process that stops, prevents, or reduces the frequency, rate or extent of the angiotensin-activated signaling pathway.
Identifier: GO:0110062
Parent terms: is a negative regulation of G protein-coupled receptor signaling pathway; is a regulation of angiotensin-activated signaling pathway
Regulates: negatively regulates angiotensin-activated signaling pathway
Aspect: biological process
Evidence codes: IDA direct assay

Genes annotated directly (1):
- PPP3CA (protein phosphatase 3 catalytic subunit alpha): involved in, IDA PMID:30718414
